Set: Tuberculosis of intestines
Species: Homo sapiens
Database: Enrichr library DisGeNET
Set type: genes associated with a disease
Resource: https://www.disgenet.org

Genes (10):
- ABCG2 (ATP binding cassette subfamily G member 2 (JR blood group))
- FOXP3 (forkhead box P3)
- HPSE (heparanase)
- IL2RA (interleukin 2 receptor subunit alpha)
- ISG20 (interferon stimulated exonuclease gene 20)
- ITGB1 (integrin subunit beta 1)
- MSC (musculin)
- NT5E (5'-nucleotidase ecto)
- SDC1 (syndecan 1)
- THY1 (Thy-1 cell surface antigen)
